Compounds and their targets, DGIdb
Organism: Homo sapiens

PMID28766366-Compound-Scheme9EHT5372: DYRK1A (TTD); DYRK1B (TTD)
PMID28766366-Compound-Scheme25-4: DYRK1A (TTD); DYRK1B (TTD)
PMID28766366-Compound-Scheme4Bottom: DYRK1A (TTD); DYRK1B (TTD)
PMID28766366-Compound-Scheme7WO2012/098070bottom: DYRK1A (TTD); DYRK1B (TTD)
PMID28766366-Compound-Scheme9EHT6840: DYRK1A (TTD); DYRK1B (TTD)
PMID28766366-Compound-Scheme25-2: DYRK1A (TTD); DYRK1B (TTD)
PMID28766366-Compound-Scheme2WO2012/098065bottom: DYRK1A (TTD); DYRK1B (TTD)
PMID28766366-Compound-Scheme4Upper: DYRK1A (TTD); DYRK1B (TTD)
PMID28766366-Compound-Scheme5: DYRK1A (TTD); DYRK1B (TTD)
PMID28766366-Compound-Scheme9EHT3356: DYRK1A (TTD); DYRK1B (TTD)
PMID28766366-Compound-Scheme14BINDY: DYRK1A (TTD); DYRK1B (TTD); DYRK2 (TTD)
PMID28766366-Compound-Scheme16DMAT: DYRK1A (TTD); DYRK2 (TTD)
COMPOUND 2-2C [PMID: 32003560]: DYRK1A (inhibitor; GuideToPharmacology)
GNF2133: DYRK1A (inhibitor; GuideToPharmacology)
CIRTUVIVINT: DYRK1A (inhibitor; GuideToPharmacology); CLK2 (inhibitor; GuideToPharmacology); CLK3 (inhibitor; GuideToPharmacology)
ETHYL 3-[(E)-2-AMINO-1-CYANOETHENYL]-6,7-DICHLORO-1-METHYL-1H-INDOLE-2-CARBOXYLATE: DYRK1A (inhibitor; GuideToPharmacology); CLK3 (inhibitor; GuideToPharmacology); CLK1 (inhibitor; GuideToPharmacology)
COMPOUND 72 [WO2013026806]: DYRK1A (inhibitor; GuideToPharmacology); DYRK1B (inhibitor; GuideToPharmacology)
AZ191: DYRK1B (inhibitor; GuideToPharmacology)
COMPOUND 68 [PMID: 24900699]: DYRK1B (inhibitor; GuideToPharmacology); DYRK1A (inhibitor; GuideToPharmacology)
LEUCETTINE L41: DYRK4 (inhibitor; GuideToPharmacology); PIM1 (inhibitor; GuideToPharmacology); DYRK2 (inhibitor; GuideToPharmacology)
ARQ-171: E2F1 (TTD)
SR-31747: EBP (TTD)
SLV-338: ECE1 (TTD); MME (TTD)
DAGLUTRIL: ECE1 (inhibitor; ChEMBL, GuideToPharmacology, TTD); MME (inhibitor; ChEMBL, GuideToPharmacology, TTD)
PD159790: ECE1 (inhibitor; GuideToPharmacology)
COMPOUND 22 [PMID: 19899765]: ECE1 (inhibitor; GuideToPharmacology)
S136492: ECE2 (inhibitor; GuideToPharmacology)
COMPOUND 1 [PMID: 18507370]: ECE2 (inhibitor; GuideToPharmacology)
ECTODYSPLASIN A2: EDA2R (GuideToPharmacology)
ECTODYSPLASIN A1: EDAR (GuideToPharmacology)
OXYGEN THERAPY: EDN1 (NCI)
ANTIPLATELET AGENT: EDN1 (NCI)
THIOURACIL: EDN1 (NCI); NOS1 (NCI)
LU302146: EDNRA (TTD)
TBC-3711: EDNRA (TTD)
PF-1228305: EDNRA (TTD)
PMZ-2123: EDNRA (TTD)
PD-145065: EDNRA (TTD); EDNRB (TTD)
[125I]ET-2 (HUMAN): EDNRA (agonist; GuideToPharmacology)
SARAFOTOXIN S6B: EDNRA (agonist; GuideToPharmacology)
